Gene set: phagocytic vesicle
Species: Homo sapiens
Database: Harmonizome dataset GO Cellular Component Annotations 2015
Description: A membrane-bounded intracellular vesicle that arises from the ingestion of particulate material by phagocytosis. (Gene Ontology, GO_0045335)
Link: http://amigo.geneontology.org/amigo/term/GO:0045335
Set type: cellular component

Genes (46):
ABCA1 ADAM8 AMBRA1 ANXA11 ATG14 BECN1 CD36 CLCN3 CORO1A FMNL1 ITGAV ITGB5 NCF1 NCF2 NCF4 PIK3C3 PLD4 RAB11A RAB11B RAB14 RAB20 RAB22A RAB23 RAB31 RAB32
RAB34 RAB38 RAB39A RAB43 RAB5A RAB7A RAB7B RAB8A RAB8B RAB9A RAB9B SLAMF1 SNX3 SRGAP2 STX12 SYK TLR7 TLR9 UNC93B1 UVRAG VAMP7
